# flap-structured DNA binding

Organism: Arabidopsis thaliana
Source: Gene Ontology annotations
Aspect: molecular function
Evidence codes: IBA biological aspect of ancestor

Binding to a flap structure in DNA. A DNA flap structure is one in which a single-stranded length of DNA or RNA protrudes from a double-stranded DNA molecule.

Genes annotated directly (1):
- AT1G48360 (zinc ion binding/nucleic acid binding/hydrolase): enables, IBA

Identifier: GO:0070336
Parent terms: is a DNA binding
